Disease: lymphedema
Species: Danio rerio
Database: Alliance of Genome Resources disease annotations
Description: A lymphatic system disease that is characterized by the abnormal accumulation of lymph fluid in the body's tissues, leading to swelling.
Identifier: DOID:4977
Synonyms: early onset lymphedema; lymphatic edema; lymphedemas; lymphoedema; Nonne Milroy disease; Nonne Milroy lymphedema
Parent terms: is a lymphatic system disease
Child terms with annotated genes: yellow nail syndrome (2); hereditary lymphedema (16); microcephaly with or without chorioretinopathy, lymphedema, or mental retardation (1); Hennekam syndrome (3); ectodermal dysplasia and immunodeficiency 1 (1); hypotrichosis-lymphedema-telangiectasia syndrome (1)
Evidence codes: IEA electronic annotation

Associated genes (4):
- pgfa (placental growth factor a): marker via orthology, IEA based on PGF (Hsa)
- pgfb (placental growth factor b): marker via orthology, IEA based on PGF (Hsa)
- acta2 (actin alpha 2, smooth muscle): marker via orthology, IEA based on ACTA2 (Hsa)
- gjc2 (gap junction protein gamma 2): implicated via orthology, IEA based on GJC2 (Hsa)

Further genes annotated to more specific terms (20):
calcrlb, mdfic, ephb4b, celsr1b, flt4, kif11, ephb4a, calcrla, tie1, erg, sox18, ikbkg, angpt2b, ccbe1, celsr1a, vegfc, adamts3, fat4, piezo1, angpt2a
